Cell type: tuft cell, large intestine
Species: Homo sapiens
Database: Human Reference Atlas ASCT+B tables
Located in: epithelium
Organ: large intestine
References: PMID:32814826 PMCID:PMC7438495; https://doi.org/10.1038/s42003-020-01181-z; PMID:31767912 PMCID:PMC6877571; https://doi.org/10.1038/s41598-019-53997-3; PMID:30782851 PMCID:PMC6383804

Gene markers (5):
TRPM5, keratin 20, DCLK1, POU2F3, PTGS1

Protein markers (5):
- TRPM5 (transient receptor potential cation channel subfamily M member 5)
- PTGS1 (prostaglandin-endoperoxide synthase 1)
- DCLK1 (doublecortin like kinase 1)
- keratin 20
- POU2F3 (POU class 2 homeobox 3)
